# glomerulus morphogenesis (GO:0072102)

Organism: Homo sapiens
Source: miEAA, GO Annotations indirect mature

microRNAs (36):
- hsa-let-7b-5p
- hsa-let-7c-5p
- hsa-miR-1236-3p
- hsa-miR-135a-5p
- hsa-miR-135b-5p
- hsa-miR-15b-5p
- hsa-miR-182-5p
- hsa-miR-192-5p
- hsa-miR-21-5p
- hsa-miR-214-3p
- hsa-miR-215-5p
- hsa-miR-223-3p
- hsa-miR-23a-3p
- hsa-miR-26b-5p
- hsa-miR-3183
- hsa-miR-33a-3p
- hsa-miR-4668-5p
- hsa-miR-4723-3p
- hsa-miR-499a-3p
- hsa-miR-5193
- hsa-miR-548ae-3p
- hsa-miR-548ah-3p
- hsa-miR-548aj-3p
- hsa-miR-548am-3p
- hsa-miR-548aq-3p
- hsa-miR-548j-3p
- hsa-miR-548x-3p
- hsa-miR-6515-3p
- hsa-miR-676-5p
- hsa-miR-6769b-3p
- hsa-miR-7-1-3p
- hsa-miR-7-2-3p
- hsa-miR-7111-3p
- hsa-miR-7844-5p
- hsa-miR-92a-3p
- hsa-miR-96-5p
